# phosphatidylinositol-3-phosphate binding (GO:0032266)

Organism: Homo sapiens
Source: miEAA, GO Annotations indirect mature

microRNAs (689):
hsa-miR-548o-3p hsa-miR-7974 hsa-miR-5196-5p hsa-miR-4485-5p hsa-miR-4768-3p hsa-miR-4800-5p hsa-miR-6134 hsa-miR-6829-3p hsa-miR-4524b-5p hsa-miR-1285-3p hsa-miR-93-5p hsa-miR-6727-5p hsa-miR-5681a hsa-miR-767-5p hsa-miR-6838-5p hsa-miR-548av-3p hsa-miR-5089-5p hsa-miR-6758-5p hsa-miR-3622a-3p hsa-miR-3929 hsa-miR-3667-5p hsa-miR-4523 hsa-miR-3606-3p hsa-miR-194-3p hsa-miR-6808-3p
hsa-miR-548aw hsa-miR-92a-2-5p hsa-miR-513c-3p hsa-miR-4697-5p hsa-miR-100-5p hsa-miR-6893-5p hsa-miR-548x-3p hsa-miR-7162-3p hsa-miR-1289 hsa-miR-591 hsa-miR-1-3p hsa-miR-6779-5p hsa-miR-4271 hsa-miR-5693 hsa-miR-4652-3p hsa-miR-4525 hsa-miR-6502-3p hsa-miR-4524a-5p hsa-miR-4685-5p hsa-miR-6783-5p hsa-miR-1296-3p hsa-miR-3622b-5p hsa-miR-124-3p hsa-miR-4270 hsa-miR-6870-5p
hsa-miR-4668-5p hsa-miR-10a-3p hsa-miR-4796-3p hsa-miR-6852-5p hsa-miR-4999-3p hsa-miR-6801-3p hsa-miR-3180 hsa-miR-4512 hsa-miR-3198 hsa-miR-4649-3p hsa-miR-6773-3p hsa-miR-4639-3p hsa-miR-3662 hsa-miR-370-5p hsa-miR-210-5p hsa-miR-3909 hsa-miR-548ae-3p hsa-miR-6738-5p hsa-miR-216a-5p hsa-miR-3660 hsa-miR-466 hsa-miR-3611 hsa-miR-509-3-5p hsa-miR-32-3p hsa-miR-6862-5p
hsa-miR-301a-3p hsa-miR-637 hsa-miR-6778-3p hsa-miR-6748-5p hsa-miR-600 hsa-miR-3650 hsa-miR-7113-5p hsa-miR-10a-5p hsa-miR-345-3p hsa-miR-3658 hsa-miR-939-3p hsa-miR-4478 hsa-miR-3663-5p hsa-miR-17-5p hsa-miR-4441 hsa-miR-548aj-5p hsa-miR-20a-5p hsa-miR-627-3p hsa-miR-488-5p hsa-miR-3688-3p hsa-miR-6086 hsa-miR-3613-5p hsa-miR-500b-3p hsa-miR-524-5p hsa-miR-3689b-3p
hsa-miR-3184-3p hsa-miR-154-5p hsa-miR-6883-5p hsa-miR-6849-3p hsa-miR-3150a-5p hsa-miR-362-3p hsa-miR-7106-5p hsa-miR-499b-5p hsa-miR-4422 hsa-miR-6752-5p hsa-miR-6890-3p hsa-miR-1468-3p hsa-miR-1292-3p hsa-miR-3144-5p hsa-miR-2467-3p hsa-miR-4659a-3p hsa-miR-548p hsa-miR-492 hsa-miR-6805-3p hsa-miR-139-3p hsa-miR-4668-3p hsa-miR-483-3p hsa-miR-4687-3p hsa-miR-6734-5p hsa-miR-661
hsa-miR-642a-3p hsa-miR-143-3p hsa-miR-6083 hsa-miR-6747-3p hsa-miR-1273h-5p hsa-miR-1247-3p hsa-miR-1915-3p hsa-miR-769-3p hsa-miR-301b-3p hsa-miR-4726-3p hsa-miR-548ah-5p hsa-miR-4676-5p hsa-miR-548e-5p hsa-miR-20b-5p hsa-miR-6867-5p hsa-miR-105-5p hsa-miR-4483 hsa-miR-1273h-3p hsa-miR-548ao-3p hsa-miR-454-3p hsa-miR-106a-5p hsa-miR-7977 hsa-miR-424-5p hsa-miR-548f-5p hsa-miR-421
hsa-miR-4763-3p hsa-miR-1976 hsa-miR-7110-5p hsa-miR-155-5p hsa-miR-548x-5p hsa-miR-6499-3p hsa-miR-4708-5p hsa-miR-92b-3p hsa-miR-4725-3p hsa-miR-548am-3p hsa-miR-1233-3p hsa-miR-1180-5p hsa-miR-6131 hsa-miR-1275 hsa-miR-376a-3p hsa-miR-145-5p hsa-miR-190a-3p hsa-miR-4494 hsa-miR-340-5p hsa-miR-6879-3p hsa-miR-6842-5p hsa-miR-6716-5p hsa-miR-6507-3p hsa-miR-548g-5p hsa-miR-449c-5p
hsa-miR-129-5p hsa-miR-1224-3p hsa-miR-3652 hsa-miR-4747-5p hsa-miR-6798-5p hsa-miR-4309 hsa-miR-328-5p hsa-miR-125b-5p hsa-miR-4638-5p hsa-miR-1276 hsa-miR-181c-5p hsa-miR-7155-5p hsa-miR-6852-3p hsa-miR-6764-5p hsa-miR-5006-3p hsa-miR-6732-5p hsa-miR-4717-3p hsa-miR-944 hsa-miR-4528 hsa-miR-3666 hsa-miR-1293 hsa-miR-4438 hsa-miR-7109-5p hsa-miR-4679 hsa-miR-146b-3p
hsa-miR-6879-5p hsa-miR-5195-3p hsa-miR-6754-5p hsa-miR-3646 hsa-miR-6792-5p hsa-miR-6839-3p hsa-miR-374b-5p hsa-miR-3157-3p hsa-miR-6810-5p hsa-miR-7110-3p hsa-miR-503-5p hsa-miR-3663-3p hsa-miR-372-3p hsa-miR-4665-5p hsa-miR-4472 hsa-miR-4756-5p hsa-miR-5189-5p hsa-miR-301b-5p hsa-miR-512-3p hsa-miR-603 hsa-miR-7111-5p hsa-miR-520c-3p hsa-miR-197-5p hsa-miR-550a-3-5p hsa-miR-4673
hsa-miR-6504-3p hsa-miR-5001-3p hsa-miR-130a-3p hsa-miR-6817-3p hsa-miR-6746-5p hsa-miR-7843-5p hsa-miR-4695-3p hsa-miR-550a-5p hsa-miR-326 hsa-miR-373-5p hsa-miR-374a-5p hsa-miR-4534 hsa-miR-665 hsa-miR-1306-5p hsa-miR-505-3p hsa-miR-92a-3p hsa-miR-4446-5p hsa-miR-648 hsa-miR-7151-3p hsa-miR-548j-3p hsa-miR-3144-3p hsa-miR-6756-5p hsa-miR-6880-5p hsa-miR-494-3p hsa-miR-6780a-5p
hsa-miR-8089 hsa-miR-519d-3p hsa-miR-4651 hsa-miR-6780b-5p hsa-miR-138-1-3p hsa-miR-3936 hsa-miR-1226-3p hsa-miR-548v hsa-miR-3934-5p hsa-miR-4749-3p hsa-miR-4755-5p hsa-miR-3201 hsa-miR-2114-5p hsa-miR-1227-3p hsa-miR-5589-5p hsa-miR-6856-5p hsa-miR-6848-5p hsa-miR-3132 hsa-miR-146b-5p hsa-miR-589-3p hsa-miR-608 hsa-miR-527 hsa-miR-3120-3p hsa-miR-4535 hsa-miR-335-5p
hsa-miR-5197-5p hsa-miR-4659b-5p hsa-miR-4279 hsa-miR-485-5p hsa-miR-30c-2-3p hsa-miR-3622b-3p hsa-miR-2861 hsa-miR-15b-5p hsa-miR-7850-5p hsa-miR-6511a-5p hsa-miR-6749-3p hsa-miR-505-5p hsa-miR-30b-3p hsa-miR-518a-5p hsa-miR-4286 hsa-miR-371b-5p hsa-miR-548an hsa-miR-6873-3p hsa-miR-6769a-5p hsa-miR-6795-5p hsa-miR-1252-3p hsa-miR-204-3p hsa-miR-642b-3p hsa-miR-4252 hsa-miR-552-5p
hsa-miR-7-5p hsa-miR-125a-3p hsa-miR-4254 hsa-miR-5588-3p hsa-miR-3187-5p hsa-miR-3180-5p hsa-miR-6808-5p hsa-miR-660-5p hsa-miR-186-3p hsa-miR-3064-5p hsa-miR-4713-5p hsa-miR-619-5p hsa-miR-504-5p hsa-miR-499a-5p hsa-miR-122-5p hsa-miR-6843-3p hsa-miR-885-3p hsa-miR-181a-5p hsa-miR-3151-5p hsa-miR-6088 hsa-miR-497-5p hsa-miR-4758-3p hsa-miR-3689a-3p hsa-miR-548aq-3p hsa-miR-3616-3p
hsa-miR-6822-3p hsa-miR-6861-3p hsa-miR-4691-3p hsa-miR-3661 hsa-miR-4667-3p hsa-miR-659-5p hsa-miR-6765-3p hsa-miR-6807-5p hsa-miR-3150b-5p hsa-miR-4691-5p hsa-miR-4437 hsa-miR-6762-5p hsa-miR-3618 hsa-miR-222-3p hsa-miR-4762-3p hsa-miR-221-3p hsa-miR-6715b-5p hsa-miR-508-5p hsa-miR-615-3p hsa-miR-2276-3p hsa-miR-423-5p hsa-miR-4739 hsa-miR-5010-5p hsa-miR-198 hsa-miR-575
hsa-miR-8079 hsa-miR-6783-3p hsa-miR-3135b hsa-miR-372-5p hsa-miR-520g-3p hsa-miR-181b-5p hsa-miR-4667-5p hsa-miR-4711-5p hsa-miR-4723-5p hsa-miR-4802-3p hsa-miR-655-5p hsa-miR-4290 hsa-miR-302a-3p hsa-miR-195-5p hsa-miR-181d-5p hsa-miR-3692-3p hsa-miR-1184 hsa-miR-30d-5p hsa-miR-6816-5p hsa-miR-4272 hsa-miR-208b-3p hsa-miR-520a-3p hsa-miR-6727-3p hsa-miR-4789-3p hsa-miR-520e-3p
hsa-miR-433-3p hsa-miR-1307-3p hsa-miR-6771-5p hsa-miR-1229-5p hsa-miR-4738-3p hsa-miR-3679-3p hsa-miR-7973 hsa-miR-1281 hsa-miR-6832-5p hsa-let-7a-5p hsa-miR-377-5p hsa-miR-6745 hsa-miR-18b-5p hsa-miR-6805-5p hsa-miR-760 hsa-miR-631 hsa-miR-6719-3p hsa-miR-3117-3p hsa-miR-302b-3p hsa-miR-6836-3p hsa-miR-3166 hsa-miR-6782-5p hsa-miR-4430 hsa-miR-138-2-3p hsa-miR-3609
hsa-miR-1207-5p hsa-miR-1257 hsa-miR-1910-3p hsa-miR-122b-3p hsa-miR-6885-5p hsa-miR-625-5p hsa-miR-6501-3p hsa-miR-646 hsa-miR-2355-5p hsa-miR-187-5p hsa-miR-7843-3p hsa-miR-6801-5p hsa-miR-3926 hsa-miR-532-3p hsa-miR-8071 hsa-miR-548aj-3p hsa-miR-4503 hsa-miR-148a-3p hsa-miR-6779-3p hsa-miR-4418 hsa-miR-4659a-5p hsa-miR-6809-3p hsa-miR-629-5p hsa-miR-143-5p hsa-miR-1909-3p
hsa-miR-548c-3p hsa-miR-7157-5p hsa-miR-520f-3p hsa-miR-4641 hsa-miR-1207-3p hsa-miR-4257 hsa-miR-4632-5p hsa-miR-30c-1-3p hsa-miR-373-3p hsa-miR-10b-5p hsa-miR-6792-3p hsa-miR-616-5p hsa-miR-764 hsa-miR-548ah-3p hsa-miR-7853-5p hsa-miR-8485 hsa-miR-30c-5p hsa-miR-6734-3p hsa-miR-580-3p hsa-miR-125a-5p hsa-miR-136-5p hsa-miR-5004-3p hsa-miR-6821-3p hsa-miR-3175 hsa-miR-4504
hsa-miR-1193 hsa-miR-4653-3p hsa-miR-4674 hsa-miR-371a-5p hsa-miR-302d-3p hsa-miR-2909 hsa-miR-5194 hsa-miR-7160-5p hsa-miR-4488 hsa-miR-93-3p hsa-miR-3154 hsa-miR-4659b-3p hsa-miR-1343-3p hsa-miR-2116-3p hsa-miR-4761-3p hsa-miR-21-3p hsa-miR-4770 hsa-miR-106b-5p hsa-miR-1245a hsa-miR-548s hsa-miR-6777-3p hsa-miR-636 hsa-let-7b-5p hsa-miR-142-5p hsa-miR-4652-5p
hsa-miR-4732-5p hsa-miR-1914-5p hsa-miR-1972 hsa-miR-6790-3p hsa-miR-6796-3p hsa-miR-4753-3p hsa-miR-7703 hsa-miR-3907 hsa-miR-4447 hsa-miR-26b-3p hsa-miR-6845-5p hsa-miR-4731-5p hsa-miR-4284 hsa-miR-5193 hsa-miR-7158-5p hsa-miR-6512-3p hsa-miR-1261 hsa-miR-4256 hsa-miR-6833-3p hsa-miR-1229-3p hsa-miR-6730-3p hsa-miR-378a-5p hsa-miR-4643 hsa-miR-5590-3p hsa-miR-6791-3p
hsa-miR-149-5p hsa-miR-186-5p hsa-miR-520d-5p hsa-miR-7108-3p hsa-miR-4295 hsa-miR-7150 hsa-miR-6780a-3p hsa-miR-3613-3p hsa-miR-1914-3p hsa-miR-451b hsa-miR-4269 hsa-miR-6848-3p hsa-miR-4489 hsa-miR-6825-5p hsa-miR-1303 hsa-miR-34a-5p hsa-miR-301a-5p hsa-miR-330-5p hsa-miR-525-5p hsa-miR-7159-5p hsa-miR-3158-5p hsa-miR-887-5p hsa-miR-3180-3p hsa-miR-4709-5p hsa-miR-4677-3p
hsa-miR-4742-5p hsa-miR-7851-3p hsa-miR-150-5p hsa-miR-6847-5p hsa-miR-4698 hsa-miR-514b-5p hsa-miR-130b-3p hsa-miR-934 hsa-miR-16-5p hsa-miR-6741-3p hsa-miR-6513-3p hsa-miR-6742-3p hsa-miR-593-3p hsa-miR-766-3p hsa-miR-4793-3p hsa-miR-744-5p hsa-miR-363-5p hsa-miR-8057 hsa-miR-6753-5p hsa-miR-19a-3p hsa-miR-4646-5p hsa-miR-642a-5p hsa-miR-513a-3p hsa-miR-1915-5p hsa-miR-3196
hsa-miR-342-3p hsa-miR-4700-5p hsa-miR-598-3p hsa-miR-331-3p hsa-miR-4283 hsa-miR-3116 hsa-miR-4728-5p hsa-miR-5698 hsa-miR-6769b-5p hsa-miR-4526 hsa-miR-17-3p hsa-miR-6810-3p hsa-miR-30b-5p hsa-miR-152-3p hsa-miR-4787-5p hsa-miR-3908 hsa-miR-329-3p hsa-miR-6799-5p hsa-miR-1271-3p hsa-miR-520d-3p hsa-miR-4768-5p hsa-miR-4755-3p hsa-miR-149-3p hsa-miR-4323 hsa-miR-5690
hsa-miR-15a-5p hsa-miR-511-3p hsa-miR-27a-3p hsa-miR-6846-5p hsa-miR-218-5p hsa-miR-6514-5p hsa-miR-30e-5p hsa-miR-513c-5p hsa-miR-432-3p hsa-miR-3165 hsa-miR-25-3p hsa-miR-5190 hsa-miR-1237-5p hsa-miR-6785-5p hsa-miR-8068 hsa-miR-6722-3p hsa-miR-4771 hsa-miR-6884-5p hsa-miR-520a-5p hsa-miR-593-5p hsa-miR-6506-5p hsa-miR-3941 hsa-miR-8055 hsa-miR-595 hsa-miR-6875-3p
hsa-miR-1827 hsa-miR-2115-3p hsa-miR-3157-5p hsa-miR-6516-5p hsa-miR-6752-3p hsa-miR-98-5p hsa-miR-5691 hsa-miR-6788-5p hsa-miR-3714 hsa-miR-1205 hsa-miR-6720-5p hsa-miR-8082 hsa-miR-4267 hsa-miR-32-5p hsa-miR-18a-3p hsa-miR-520h hsa-miR-21-5p hsa-miR-192-5p hsa-miR-4722-3p hsa-miR-6507-5p hsa-miR-4436b-3p hsa-miR-6735-5p hsa-miR-520b-3p hsa-miR-7114-3p hsa-miR-4715-3p
hsa-miR-361-3p hsa-miR-24-3p hsa-miR-4705 hsa-miR-892b hsa-miR-3689c hsa-miR-504-3p hsa-miR-323a-3p hsa-miR-874-3p hsa-miR-3191-3p hsa-miR-345-5p hsa-miR-4294 hsa-miR-3194-3p hsa-miR-338-3p hsa-miR-1470 hsa-miR-4722-5p hsa-miR-208a-3p hsa-miR-376b-3p hsa-miR-6504-5p hsa-miR-8065 hsa-miR-509-5p hsa-miR-6840-3p hsa-miR-130b-5p hsa-miR-4645-5p hsa-miR-19b-3p hsa-miR-7156-3p
hsa-miR-1321 hsa-miR-6787-3p hsa-miR-4786-3p hsa-miR-215-5p hsa-miR-328-3p hsa-miR-6837-5p hsa-miR-1323 hsa-miR-890 hsa-miR-6766-5p hsa-miR-612 hsa-miR-455-3p hsa-miR-506-3p hsa-miR-640 hsa-miR-203a-3p hsa-miR-6860 hsa-miR-940 hsa-miR-6887-5p hsa-miR-4253 hsa-miR-148b-3p hsa-miR-103b hsa-miR-383-3p hsa-miR-4282 hsa-miR-30a-5p hsa-miR-1296-5p hsa-miR-302c-3p
hsa-miR-4310 hsa-miR-5571-5p hsa-miR-3185 hsa-miR-1304-3p hsa-miR-526b-3p hsa-miR-660-3p hsa-miR-4791 hsa-miR-498-5p hsa-miR-550b-2-5p hsa-miR-4760-3p hsa-miR-3184-5p hsa-miR-1228-3p hsa-miR-302e hsa-miR-4276
